Organism: Caenorhabditis elegans
Source: WormBase anatomy annotations

Genes expressed here (1):
- mab-5 (Homeobox protein mab-5): WBPaper00001798

Structure: P8.ap
post-embryonic cell of pedigree P8.ap
Identifier: WBbt:0007269
Parent terms: is a post-embryonic cell
